Gene list: lung adenocarcinoma
Species: Homo sapiens
Database: Harmonizome dataset GAD Gene-Disease Associations
Description: A non-small cell lung carcinoma that derives_from epithelial cells of glandular origin. (Human Disease Ontology, DOID_3910)
Set type: disease
Association: gene-disease associations curated from genetic association studies
Measurement: genetic association by data aggregation from genome-wide association and other genetic association studies

Genes (12):
CHRNA5 TERT APOM KRAS CLPTM1L HLA-DQA1 BAG6 CHRNA3 TRNAA-UGC GSTM1 TP53 GSTP1
